Organism: Homo sapiens
Source: Gene Ontology annotations
Aspect: biological process
Evidence codes: IBA biological aspect of ancestor; IEA electronic annotation

Genes annotated directly (2):
- CH25H (cholesterol 25-hydroxylase): involved in, IBA
- MSMO1 (methylsterol monooxygenase 1): involved in, IBA; IEA

Genes annotated directly: involved in, IEA (14):
- CYP51A1 (cytochrome P450 family 51 subfamily A member 1)
- FDFT1 (farnesyl-diphosphate farnesyltransferase 1)
- FDPS (farnesyl diphosphate synthase)
- HMGCR (3-hydroxy-3-methylglutaryl-CoA reductase)
- HMGCS1 (3-hydroxy-3-methylglutaryl-CoA synthase 1)
- HSD17B7 (hydroxysteroid 17-beta dehydrogenase 7)
- IDI1 (isopentenyl-diphosphate delta isomerase 1)
- LBR (lamin B receptor)
- LSS (lanosterol synthase)
- MVD (mevalonate diphosphate decarboxylase)
- MVK (mevalonate kinase)
- NSDHL (NAD(P) dependent 3-beta-hydroxysteroid dehydrogenase NSDHL)
- PMVK (phosphomevalonate kinase)
- SQLE (squalene epoxidase)

GO term: zymosterol biosynthetic process
The chemical reactions and pathways resulting in the formation of zymosterol, (5alpha-cholesta-8,24-dien-3beta-ol).
Identifier: GO:0036197
Synonyms: zymosterol anabolism; zymosterol biosynthesis; zymosterol formation; zymosterol synthesis
Parent terms: is a sterol biosynthetic process; is a zymosterol metabolic process; is a secondary alcohol biosynthetic process
